Set: graft rejection, liver
Species: Homo sapiens
Database: Harmonizome dataset GAD Gene-Disease Associations
Description: disease cluster belonging to disease group immune (Genetic Association Database)
Set type: disease
Association: gene-disease associations curated from genetic association studies
Measurement: genetic association by data aggregation from genome-wide association and other genetic association studies

Genes (10):
HLA-DRB1, IFNG, IL10, IL13, IL15, IL2, IL4, IL6, TGFB1, TNF
